Organism: Homo sapiens
Source: ChEA3, ENCODE ChIP-seq library
Content: genes bound by the factor in one ENCODE ChIP-seq experiment

Putative targets (818):
AAMP, ABCC5, ABHD17A, ABLIM3, ACAP3, ACSL3, ACSS1, ACTR2, ACTR3C, ADAM8, ADAR, ADAT2, ADNP, AEN, AFF1, AGBL5, AGO1, AGPS, AHI1, AHI1-DT, AICDA, AK3, AK4, AKT2, ALDH3A2,
ALG3, ALG5, ALKBH4, ALKBH6, AMD1, AMZ2, AMZ2P1, ANAPC13, ANGPTL6, ANKMY2, ANKRA2, ANKRD12, ANKRD13D, ANKRD16, ANKRD24, ANKRD33B, ANKS1A, ANKS6, ANLN, AP2A2, AP3B1, AP4E1, AP5Z1, APRT, AQP3,
ARAP2, ARFGAP3, ARHGEF12, ARHGEF18, ARID1A, ARID2, ARPP19, ASB1, ASPSCR1, ASXL2, ATAD2B, ATAD5, ATG16L1, ATP6V0A2, ATP6V0D1, ATP6V0E2, ATRN, AURKAIP1, B3GALT4, B3GNT4, B4GALT3, BAG5, BANK1, BARD1, BCAS4,
BDP1, BET1L, BHLHE40, BID, BIRC6, BLK, BLTP2, BNIP2, BORCS5, BTF3, BZW2, C1D, CAB39, CABIN1, CALM1, CALM3, CARHSP1, CASD1, CCDC159, CCDC57, CCDC88C, CCDC9, CCDC90B, CCDC97, CCNG2,
CCNL1, CCNT2, CD19, CD27, CD40, CD58, CD68, CD74, CD83, CD99P1, CDC25B, CDC50A, CDCA5, CDK12, CDK13, CDK17, CDKL5, CEBPG, CENPE, CENPS, CENPS-CORT, CEP104, CEP350, CEP63, CFAP52,
CFAP70, CFLAR, CHAC2, CHRAC1, CIB1, CIRBP, CIRBP-AS1, CLDND1, CLEC16A, CLN6, CLPTM1, CNOT1, CNOT4, CNST, COA8, COG2, COPS3, COX5A, CPEB2, CPEB3, CREM, CRIM1, CRLF3, CSNK1G2, CTDSP1,
CUEDC1, CUL1, CUL4A, CWF19L1, CYB5D1, CYBA, CYFIP2, CYP1B1, CYP20A1, CYP4V2, D2HGDH, DBP, DCAF10, DCLRE1C, DDX18, DDX19A, DDX24, DDX3X, DDX46, DEF8, DENND1B, DENND4A, DENND4B, DENND6A, DEXI,
DFFB, DHODH, DIAPH1, DIP2B, DNAH10, DNAJA1, DNAJB2, DNAJC17, DNAJC22, DNMBP, DNPEP, DOCK8, DOP1A, DPAGT1, DRAM1, DRAP1, DRC8, DRG1, DRG2, DSCR9, DSN1, DUSP5, DYNC2I2, ECE2, EEF1B2,
EIF2A, EIF3M, EIF5B, ELAPOR1, ELOF1, EMC9, EMD, ENO1, ENO1-AS1, ENSA, EPHA3, EPM2A, ERF, ERICH1, ERP44, ETV6, EXOSC4, EXOSC8, FAM151B, FAM168B, FAM43A, FAM89B, FANCA, FANCL, FBH1,
FBXL20, FBXO22, FBXO4, FBXO43, FBXW7, FCHSD2, FITM2, FLYWCH1, FMNL3, FOXJ3, FOXN2, FOXP4, FRA10AC1, FRG1, FRMD5, FRS3, FSD2, FUS, FUT8, G3BP2, GADD45B, GAPVD1, GATC, GBA1, GCLC,
GCLM, GCSAM, GET4, GFM1, GGNBP2, GIMAP8, GLCCI1, GLT1D1, GLYCTK, GLYR1, GMEB2, GMPPB, GMPR, GNA13, GNPDA2, GNRHR2, GOLGA1, GPR176, GPRC5C, GPX1, GRINA, GRPEL1, GSAP, GSK3B, GSS,
GSTCD, GTF2E2, GTF2I, GTF2IRD2B, GUK1, H1-3, H1-4, H2BC5, H4C6, H4C8, HAR1A, HAR1B, HAUS8, HCST, HDGF, HDLBP, HEATR5A, HECTD2, HERC4, HEXA, HINFP, HIRA, HMGA1, HMGCS1, HMGN3,
HMMR, HNRNPL, HNRNPU, HOXC4, HOXC5, HOXC6, HPS1, HPS3, HPSE2, HS2ST1, HSPB1, HSPBP1, HTR7, HUS1, ICAM1, ID3, IDI1, IER3, IFI27L1, IL15, IL1RN, IL22RA2, IL2RB, ING1, ING2,
INPP5D, INSM1, INTS10, INTS12, INVS, ITGA4, ITGAL, ITGB1, ITSN2, JUNB, JUND, KCTD18, KCTD6, KDM3B, KEAP1, KIAA1328, KIF24, KIF27, KISS1R, KLF10, KLF13, KLF2, KLF6, KLHDC2, KLKP1,
KLLN, KMT2E, KMT2E-AS1, KPNA3, KPTN, KSR1, LACTB2, LAGE3, LAMP1, LATS1, LIMD1, LINC00273, LINC00336, LINC00471, LINC00526, LMCD1, LNPEP, LOH12CR2, LONP2, LPCAT3, LRCH3, LRP10, LRRC32, LRRC37A3, LRRC59,
LRRC61, LRRFIP2, LRWD1, LSP1, LSS, LTO1, LUZP6, LZIC, MACROH2A1, MALAT1, MAN2C1, MANBAL, MAP1LC3B2, MAP3K8, MAPK1IP1L, MARCHF3, MARCHF5, MARCHF7, MARCKS, MAST3, MAT2A, MATCAP2, MBD1, MBOAT7, MCCC2,
MCM3AP, MCM3AP-AS1, MDM2, METRNL, MFN1, MICAL1, MIER2, MIR142, MIR155HG, MIR17, MIR17HG, MIR181A2HG, MIR18A, MIR19A, MIR20A, MIR320C1, MIR3648-1, MIR4453, MIR4453HG, MIR4462, MIR4523, MIR4651, MIR4734, MIR663A, MIR663B,
MIRLET7I, MKRN2, MKS1, MLX, MMP23B, MNX1, MNX1-AS1, MOB1A, MPC1, MRPL20, MRPL40, MRPL53, MRPS28, MS4A7, MSC, MTCH2, MTPN, MXRA8, MYBL1, MYH7B, MYLK4, MYO15B, MYO1G, MYO9B, N4BP3,
NAA20, NAA38, NAA40, NABP1, NADK, NAGPA, NAIF1, NANOS1, NAPB, NAT10, NCBP2, NCOA2, NDFIP1, NDUFB8, NDUFB9, NDUFS1, NFE2L2, NFKBID, NGLY1, NHLRC1, NIPSNAP3A, NME1, NME1-NME2, NMNAT1, NOL9,
NPY, NR2C2, NRF1, NRP2, NSD1, NSFL1C, NUB1, NUDCD2, NUDT2, NUDT8, OCLN, ODF2L, OFD1, ORC2, OSBPL2, OSTM1, OTUD7B, OXSM, P2RY8, P4HA1, PABPC4, PATZ1, PAXIP1, PCBD2, PCID2,
PCIF1, PCSK1, PDCD2, PDE7A, PDIK1L, PDSS1, PDXP, PEX10, PEX11B, PEX3, PFKM, PGAM5, PGLS, PGS1, PHLDA1, PHRF1, PI4KA, PIAS1, PIGG, PIGU, PIKFYVE, PISD, PITHD1, PKM, PLA2G15,
PLD6, PLEKHG4, PLEKHJ1, PNKD, PNPLA8, POFUT4, POLDIP3, POLG, POLG2, POLR3E, POR, PPARGC1B, PPIF, PPP1R15A, PPP1R37, PPP1R3E, PPP2R1A, PPTC7, PRICKLE4, PSMB6, PSMB8, PTEN, PTMA, PTP4A2, PTPN1,
PTPN12, PTTG1IP, PUS1, PUSL1, PWP1, PYCR3, RAB11A, RAB1B, RALY, RBM6, RBPJ, RCOR3, RDX, REL, REL-DT, REV1, REV3L, RFK, RFTN1, RHOF, RIC8A, RIC8B, RIF1, RIOK2, RMND1,
RNF103, RNF19A, RNF34, RNU11, RNU12, RO60, RPGR, RPP14, RPS3A, RPS7, RRP1, RSAD1, RSBN1, RYBP, SAAL1, SAMD4B, SART1, SCAF4, SCAND1, SCRIB, SCRT1, SEC13, SEC22B, SEC61A1, SELENOF,
SELENOS, SELENOW, SELPLG, SEMA4B, SEMA7A, SENP1, SEPTIN2, SEPTIN7, SERBP1, SERP1, SETD5, SF3A2, SF3B4, SF3B5, SFT2D3, SGPL1, SH2D5, SH3TC1, SHF, SHPRH, SIK1, SIK3, SIRT6, SKIL, SKINT1L,
SLBP, SLC12A2, SLC12A2-DT, SLC12A9, SLC16A11, SLC25A15, SLC25A25, SLC25A36, SLC25A4, SLC2A11, SLC30A1, SLC35B2, SLC35F5, SLC38A2, SLC39A13, SLC39A8, SLC46A1, SLC4A1AP, SLC9A1, SLK, SMAD7, SMC5, SMG9, SNAP29, SNAPC5,
SNHG7, SNORA17A, SNORA17B, SNORA41, SNORA67, SNORD51, SNU13, SOCS4, SOCS5, SOWAHD, SP3, SPCS2, SPCS3, SPNS1, SSH2, STAG1, STARD7, STAT1, STIM2, STRAP, STT3B, STX8, SUPT16H, SUPT7L, SYNCRIP,
SYT17, SYTL3, TAB2, TAF11, TAF6L, TAOK1, TAS1R1, TATDN1, TBC1D13, TBC1D22B, TCF12, TCF3, TEFM, TENT4A, TERF2, TFB2M, TFEB, THAP7, THAP7-AS1, THOC1, TIAL1, TIFA, TIMM22, TIMM8A, TINF2,
TLE3, TM2D3, TM9SF3, TMBIM4, TMEM131, TMEM185B, TMEM205, TMEM217, TMEM222, TMEM231, TMEM237, TMEM41B, TMPO, TMT1A, TNFRSF17, TNFSF14, TOMM6, TOR1AIP1, TPGS2, TPRN, TPST1, TRAF3IP2-AS1, TRAP1, TRAPPC2, TRAPPC5,
TRIAP1, TRIB1, TRIO, TRIP4, TRPM2, TSEN34, TSPOAP1, TTC39C, TTI2, TUBA8, TUBB4A, TUBGCP4, TXNDC9, U2SURP, UBALD1, UBE2D1, UBE2M, UBE3D, UBN1, UBR4, UCHL5, UHRF2, UIMC1, ULK3, ULK4,
UPF3A, USP15, USP3, USP9X, USPL1, UTP15, UVRAG, VCPKMT, VDAC3, VOPP1, VPS28, VPS37D, VRK2, WDFY4, WDHD1, WDR11, WDR31, WDR37, WDR74, WDR89, XKR9, XPOT, XRRA1, XTBD1, XYLB,
YBEY, YKT6, YTHDF2, YWHAZ, ZBTB14, ZBTB45, ZC3H12C, ZC3H15, ZCCHC4, ZFAND2A, ZFAND4, ZFAND5, ZFP3, ZFP64, ZFPL1, ZFR, ZFYVE19, ZFYVE28, ZMYM1, ZNF136, ZNF200, ZNF215, ZNF225, ZNF23, ZNF251,
ZNF26, ZNF286B, ZNF341, ZNF397, ZNF420, ZNF441, ZNF446, ZNF549, ZNF569, ZNF570, ZNF584, ZNF623, ZNF721, ZNF804A, ZNF821, ZNF837, ZSCAN12, ZSCAN29

Experiment (factor, cell type, genome): PAX5 GM12891 HG19
